Organism: Homo sapiens
Source: ENCORI (starBase), predicted sites supported by Argonaute CLIP-seq

Targets (1518):
AAGAB, AAK1, AARS2, ABHD13, ABHD2, ABHD4, ABI3BP, ABL1, ABLIM1, ABLIM3, ABRAXAS1, AC010132.3, AC010422.6, AC011511.4, AC019117.1, AC073508.2, AC091167.2, AC116366.1, AC132217.2, AC244197.3, ACER3, ACIN1, ACP1, ACSL1, ACSL3,
ACTB, ACTL6A, ACVR1B, ACVR2A, ADARB1, ADD1, ADD3, ADNP, AEBP2, AFAP1, AFF1, AFF4, AGFG1, AGO1, AHR, AIF1L, AJUBA, AKAP13, AL121758.1, AL133352.1, AL135905.2, AL160269.1, AL162417.1, AL391628.1, AL441992.2,
AL445685.3, ALCAM, ALDH5A1, ALG11, ALG12, ALYREF, AMD1, AMMECR1, AMOTL2, ANKIB1, ANKRD13A, ANKRD13C, ANKRD50, ANKRD52, ANP32E, ANPEP, ANTXR2, ANXA5, AP000295.1, AP001931.2, AP002748.5, AP3S1, AP3S2, APAF1, APCDD1,
APEX2, APLP1, AQP3, AR, ARC, ARCN1, ARF1, ARF3, ARF6, ARFGAP2, ARFGEF2, ARHGAP35, ARHGAP5, ARHGEF12, ARHGEF18, ARHGEF7, ARID1A, ARID2, ARID4B, ARL1, ARL2BP, ARL4C, ARL6IP1, ARMC8, ARMCX3,
ARMH3, ARNT, ARPIN-AP3S2, ARPP19, ARRDC1, ASAP1, ASB1, ASH1L, ASXL2, ATF7IP, ATL2, ATP13A3, ATP1A2, ATP1A3, ATP1B2, ATP1B3, ATP2A2, ATP2B1, ATP2B4, ATP2C1, ATP5MF-PTCD1, ATP6V0E2, ATP6V1A, ATRNL1, ATXN1,
ATXN1L, ATXN2L, ATXN7L3, AXL, AZIN1, B3GLCT, BABAM1, BAG1, BAG2, BAHCC1, BAZ2A, BBS1, BBX, BCAS3, BCAT2, BCL2L11, BCL2L2, BCL7A, BET1L, BEX4, BICD2, BMP2K, BMPR2, BRK1, BRPF3,
BRWD1, BRWD3, BTBD1, BTF3L4, BTG2, BTG3, BTN3A1, BUB3, BUD23, C12orf76, C1orf198, C1orf216, C1orf35, CA12, CA13, CAB39, CACNA1E, CACNA1H, CACNG3, CACYBP, CAD, CADM3, CALCRL, CALM1, CAMK2D,
CAMK2N1, CAMLG, CAMSAP2, CANT1, CANX, CAP1, CAPRIN2, CAPZB, CARD10, CARD19, CARD8, CASC3, CASP2, CASP7, CBLN2, CBX2, CBX5, CCBE1, CCDC43, CCDC86, CCDC91, CCL22, CCN2, CCND1, CCND2,
CCNG1, CCNG2, CCPG1, CCSER2, CCT2, CD164, CD44, CD47, CD59, CD81, CD83, CDC42, CDC42SE2, CDCP1, CDH5, CDK19, CDK2, CDKN1A, CDS2, CDT1, CELF1, CELF2, CELF4, CEMIP2, CENPU,
CEP44, CEP68, CEP78, CEP85L, CERK, CERS5, CFAP298, CFAP97, CGGBP1, CHD1, CHD3, CHD4, CHIC1, CHLSN, CHMP1A, CHPT1, CHRM2, CHST15, CHTF8, CLCC1, CLIC4, CLN8, CLOCK, CLPTM1L, CLUH,
CMBL, CMIP, CMPK1, CMTM4, CMTM6, CNOT12, CNOT4, CNOT6, CNPY3, CNTNAP1, COASY, COIL, COL5A1, COL5A2, COL5A3, COMMD2, COPA, COQ10B, COQ8A, COQ9, CORO1B, COTL1, COX11, COX6A1, CPD,
CPEB2, CPNE1, CRACR2B, CREB3L2, CREBL2, CRIM1, CRKL, CRTAP, CSDE1, CSNK1E, CSRNP3, CSRP1, CSTF2, CTDSP2, CTDSPL, CTNNA1, CTNNB1, CTNND1, CTNND2, CTNS, CTSD, CTSF, CTXN1, CUL4B, CXCL5,
CYB561A3, CYTH3, DAAM2, DAB2, DACT2, DAD1, DBI, DCAF7, DCAF8, DCN, DCP1A, DCTD, DCTN1, DCTN5, DCUN1D3, DDAH1, DDB1, DDI2, DDX41, DEDD, DENND11, DENND3, DENND5B, DEPP1, DERL1,
DERPC, DFFA, DGUOK, DHCR24, DHCR7, DHX15, DIAPH1, DICER1, DIDO1, DIRAS2, DLG5, DLST, DLX3, DNAJB4, DNAJC9, DNMBP, DOCK4, DPF2, DPM2, DPY19L1, DPYSL2, DR1, DRAM1, DSTYK, DTD2,
DTL, DUSP16, DYNC1LI2, E2F1, E2F5, E2F7, EDEM1, EEF1AKMT3, EEIG2, EFCAB14, EFHD1, EFHD2, EFNA1, EFNA4, EFR3A, EGR1, EHMT1, EI24, EIF1AD, EIF2AK1, EIF2S3, EIF3B, EIF4B, EIF4EBP1, ELAPOR1,
ELAVL3, ELF3, ELK4, ELOVL1, ELOVL5, ELP2, EMB, ENC1, ENPP5, ENTPD1, ENTPD5, EPAS1, EPDR1, EPHA7, EPM2A, EPS15, ERAP1, ERBB2, ERG28, ERI1, ERI3, ERLIN1, ERLIN2, ESCO2, ESR1,
ESRP1, ESYT2, ETNK1, ETV1, ETV3, EXOC7, EXOSC10, EZR, F11R, F2R, F3, FAF1, FAF2, FAM13A, FAM168B, FAM171B, FAM193A, FAM222B, FAM3C, FAM89B, FANCI, FBXL3, FBXL5, FBXO21, FBXO28,
FBXO30, FBXO34, FBXW11, FBXW2, FBXW8, FDX1, FEM1C, FGF1, FGFR3, FHIP2A, FKBP5, FLRT2, FLT1, FNDC3A, FNDC3B, FNIP2, FOSL2, FOXJ2, FOXK1, FOXK2, FOXL2, FOXN2, FOXN3, FOXO3, FOXRED2,
FRMD4A, FRS2, FRYL, FUBP1, FZD7, GABPA, GAK, GALNT17, GALNT2, GAPDH, GARRE1, GATAD1, GATAD2A, GATD1, GCH1, GCLC, GCOM1, GFOD1, GFPT1, GIGYF1, GINS1, GIT2, GK5, GLB1, GLI3,
GLS, GLUL, GLYR1, GNA11, GNAI3, GNAS, GNB1, GNB4, GNG12, GNG2, GNPDA2, GOLGA2, GORASP2, GOSR2, GPATCH2L, GPC1, GPM6A, GPM6B, GPR137C, GPR176, GRPEL2, GSE1, GSK3B, GSPT1, GTF2A1,
GTF2A2, GTF2I, GTF3C1, GUCD1, GUCY1A1, GUF1, GXYLT1, H1-0, HAGH, HCFC1, HDAC2, HDHD2, HDIP1, HEATR5A, HEATR6, HECTD3, HEG1, HELLS, HELZ, HERC3, HEY1, HIC2, HIF1A, HIF1AN, HIVEP1,
HK2, HLF, HMG20B, HMGA2, HMGCS1, HMMR, HNF4A, HNRNPAB, HNRNPDL, HNRNPK, HNRNPLL, HNRNPR, HOXA9, HOXB13, HOXC11, HPSE, HS2ST1, HS6ST2, HSDL1, HSF2, HSPA13, HSPA4, HSPA5, HTD2, ICAM1,
ID4, IDH3G, IDS, IER2, IFITM2, IFNAR1, IFNAR2, IFT22, IGF1, IGF1R, IGF2, IGF2BP2, IGF2R, IGFBP5, IGSF3, IKZF2, IL10RB, ILF3, ILRUN, INHBA, INO80D, INPPL1, INS-IGF2, INSR, INVS,
IPMK, IPO5, IQSEC1, IREB2, IRF2, IRF2BP2, ISCU, ISY1-RAB43, ITGA2, ITGA3, ITGA4, ITGA5, ITGAV, ITGB3, ITM2B, ITM2C, ITPK1, ITPRIP, JARID2, JPT2, KANK1, KATNAL1, KATNBL1, KCNJ2, KCNK5,
KCNMA1, KCTD12, KCTD17, KDM2A, KDM4B, KDM5B, KDM7A, KDSR, KHDC4, KHDRBS1, KHK, KHNYN, KIAA0513, KIAA1191, KIAA1549, KIAA1958, KIF2A, KIF3B, KIF3C, KIT, KLF6, KLF7, KLHDC2, KLHL15, KLHL2,
KLHL20, KLHL23, KLHL31, KLHL42, KLHL9, KMT2A, KMT2C, KMT2D, KPNA1, KPNA4, KPNA6, KPNB1, KRAS, KRT80, KSR2, LACTB2, LAMC1, LAMP1, LARP1, LARP4, LARP6, LCLAT1, LEMD3, LEPROT, LETM1,
LIF, LIFR, LIN54, LIPG, LITAF, LMLN, LMNB2, LMO4, LNPEP, LONRF3, LPAR3, LPIN2, LPIN3, LPP, LRRC14, LRRC20, LRRC41, LRRC58, LRRC8D, LRRFIP1, LSM14B, LTAP1, LTBR, LUC7L3, LUZP1,
LYPD6, LYRM1, LYSMD1, LZTS3, M6PR, MACIR, MADD, MAF, MAFG, MAFK, MAML1, MAN1B1, MANBAL, MANEAL, MAP1A, MAP1B, MAP2K3, MAP2K4, MAP3K1, MAP3K12, MAP3K2, MAP3K9, MAP6, MAP7D1, MAPK1,
MAPK14, MAPK1IP1L, MAPKAP1, MAPKAPK2, MAPRE2, MARCKS, MAST2, MAU2, MBD4, MBNL1, MBNL2, MBOAT2, MCL1, MCM2, MCRIP2, MDH2, MEA1, MED1, MED13, MED20, MED26, MEF2D, MEGF9, MEIS1, MESP1,
METTL14, MEX3A, MFAP3, MFN2, MGA, MIA3, MID1IP1, MIGA1, MINPP1, MKI67, MKRN1, MLEC, MLF2, MLLT1, MLXIP, MMP3, MMRN1, MMRN2, MMS22L, MOB1B, MOB4, MOSPD2, MPV17, MPZ, MPZL1,
MRC2, MREG, MRFAP1L1, MRPL18, MRPL35, MRPL49, MRPL50, MRPS34, MRPS35, MTAP, MTCH1, MTF1, MTMR2, MTMR4, MTPN, MTUS1, MTX3, MXRA7, MYADM, MYDGF, MYH9, MYLK, MYO1C, MYO1E, MYO9A,
MYRF, NAA40, NAA50, NACC1, NACC2, NAE1, NAP1L4, NAV2, NBN, NCAM1, NCKAP1, NCOA1, NCOA2, NCOA3, NCOA7, NCSTN, NDFIP1, NDUFC2, NEBL, NEDD4, NEDD9, NEIL2, NEK9, NEMP2, NF2,
NFASC, NFAT5, NFATC2IP, NFKBIA, NFKBIZ, NGRN, NHERF1, NIPA1, NIPAL2, NKAPD1, NKRF, NKTR, NLGN2, NOTCH2, NPTX1, NR1H2, NR2C2, NR3C1, NR4A1, NRXN1, NRXN3, NSD2, NT5DC2, NT5E, NTM,
NUAK2, NUDCD3, NUDT19, NUDT21, NUFIP2, NUP160, NUP43, NUP58, OCIAD1, OGA, OLR1, ONECUT2, OPA3, ORAI2, ORC2, ORMDL1, OS9, OSBP2, OSBPL8, OTUD4, OTUD5, OTUD7B, P2RX5, PACSIN1, PAFAH1B1,
PAG1, PALLD, PAPOLA, PARD6B, PATJ, PATL1, PAX5, PBX1, PBXIP1, PCDH1, PCDH9, PCGF2, PCID2, PCMTD2, PCOLCE2, PCSK2, PCTP, PCYT1A, PDCD1LG2, PDE4D, PDE5A, PDGFC, PDIA4, PDIK1L, PDLIM1,
PDPK1, PDPR, PDXK, PEAK1, PEDS1-UBE2V1, PEG10, PFKFB2, PFN2, PGAP1, PGP, PGR, PHACTR2, PHB1, PHC2, PHC3, PHF12, PHF13, PHF19, PHF2, PHF8, PHLDA3, PHLPP2, PIAS3, PIDD1, PIGQ,
PIGY, PIK3C2A, PIK3R1, PIP4K2B, PIP5K1C, PKM, PKNOX1, PLAGL2, PLEKHA6, PLEKHG1, PLIN2, PLLP, PLOD1, PLOD3, PLPP3, PLPP5, PMEPA1, PNISR, PNMA6A, PNP, PNPO, PODXL, POGK, POGZ, POLDIP3,
POLE3, POLQ, POLR1B, POLR2D, POLR2M, POLR3F, PON2, POU2F1, PPARD, PPIF, PPIP5K2, PPM1B, PPM1E, PPME1, PPP1CB, PPP1R12B, PPP1R13B, PPP2R2C, PPP2R5E, PPP3CB, PPP6R3, PPTC7, PRDM6, PRDX3, PRKACB,
PRKCI, PRKCSH, PRKD3, PROM2, PRP4K, PRR12, PRSS12, PRUNE1, PRXL2B, PRXL2C, PSAT1, PSD3, PSEN1, PSMA2, PSMD10, PTAR1, PTCD1, PTCD2, PTEN, PTGES3, PTGFRN, PTMA, PTP4A1, PTPA, PTPN1,
PTPN4, PTPRE, PTPRJ, PTPRK, PUM1, PURB, PUS1, PXYLP1, PYGB, PYURF, QKI, QSER1, QSOX1, QSOX2, RAB11FIP5, RAB18, RAB1B, RAB22A, RAB2B, RAB3A, RAB3B, RAB43, RAB5A, RAB5C, RAB6B,
RAB9A, RABEP1, RABGAP1, RAD50, RAD51AP1, RAD51C, RALBP1, RALGAPA1, RALGDS, RAN, RANBP6, RANBP9, RAP2A, RAPGEF5, RASA1, RASA2, RASAL2, RASL11B, RASSF3, RAVER1, RBBP8, RBFOX2, RBM12B, RBM15B, RBM22,
RBM26, RBM27, RBM38, RBM47, RBMX, RBPJ, RC3H1, RC3H2, RCOR1, RDX, REEP5, REV3L, REXO2, REXO4, RGMB, RGS4, RGS5, RHOBTB3, RHOQ, RHPN2, RICTOR, RIMOC1, RIMS4, RIOX1, RIT1,
RLIM, RNF138, RNF139, RNF141, RNF144A, RNF144B, RNF145, RNF146, RNF157, RNF187, RNF213, RNF24, RNF38, RNF4, RNF40, RNF41, RNF44, ROBO4, ROMO1, RORA, RPIA, RPP14, RPP25, RPS6KA1, RPS6KA3,
RPS6KA5, RRM2, RRP15, RSU1, RTF1, RTL6, RTL8A, RTL8C, RUNX1, RYBP, RYR2, S100PBP, S1PR2, SACK1D, SACK1H, SACS, SAE1, SAMD12, SAMD4B, SAMTOR, SANBR, SAR1A, SATB1, SBK1, SCAF8,
SCAMP5, SCCPDH, SCLY, SCPEP1, SCRN1, SCYL2, SDCBP, SDF2, SDR39U1, SEC16A, SEC22C, SEC23IP, SEC31A, SEC31B, SEC61A1, SECISBP2L, SEL1L, SELENOI, SELENON, SEMA4B, SEMA6D, SENP1, SENP6, SEPHS1, SEPTIN10,
SEPTIN11, SEPTIN2, SERBP1, SERPINB9, SERTAD3, SESTD1, SETD5, SF3B1, SF3B6, SFMBT2, SFRP1, SGK1, SH2B3, SH3BGRL2, SH3BP2, SH3BP4, SH3KBP1, SHC1, SHE, SHISAL1, SIAH1, SIK3, SIM2, SKP1, SLBP,
SLC12A6, SLC16A10, SLC1A4, SLC20A2, SLC22A23, SLC23A2, SLC25A17, SLC25A28, SLC25A37, SLC2A14, SLC2A3, SLC30A1, SLC30A7, SLC30A9, SLC35B4, SLC35D2, SLC35F5, SLC39A14, SLC39A8, SLC41A1, SLC46A3, SLC48A1, SLC4A4, SLC4A7, SLC60A2,
SLC6A6, SLC71A2, SLC7A1, SLC7A2, SLC7A6, SLC9A2, SLF2, SMAD2, SMAD3, SMAD5, SMAP2, SMARCAD1, SMARCC2, SMARCE1, SMCO4, SMG1, SMG7, SMIM13, SMIM14, SMPX, SNAP29, SNRK, SNRPN, SNTB1, SNTB2,
SNURF, SNW1, SNX1, SNX30, SNX6, SOBP, SOCS5, SON, SORBS3, SORT1, SOX12, SOX4, SP1, SP100, SP3, SPATA13, SPATS2, SPDL1, SPEN, SPINDOC, SPOCK1, SPOUT1, SPRED2, SPRY1, SPSB4,
SPTLC2, SPTY2D1, SREBF1, SREK1IP1, SRGAP1, SRP19, SRPK1, SRPK2, SRSF1, SRSF2, SRXN1, ST13, STAM2, STAMBP, STARD3, STARD4, STARD7, STAT2, STAT3, STK24, STK35, STK38, STK39, STK4, STRN,
STX2, STX6, STXBP3, SUCO, SUDS3, SUGT1, SULT4A1, SUMO1, SUPT16H, SUPT5H, SUPT7L, SWAP70, SYN1, SYNCRIP, SYNJ1, SYNM, SYNPO2L, SYPL1, SYT7, TAB1, TACC1, TADA2B, TAF5L, TANC1, TAOK1,
TATDN2, TBC1D10B, TBC1D17, TBC1D5, TBC1D9B, TBCK, TBL1XR1, TBPL1, TCEA2, TCF7L2, TCOF1, TCP1, TDP2, TEAD1, TENM3, TENT5A, TEX2, TGFBR1, TGFBR3, TGIF2, TGM2, TGOLN2, THBD, THBS1, THRB,
THSD4, TIAL1, TIFA, TIMCC, TIMP2, TIPARP, TIPRL, TK1, TLCD1, TLE3, TM9SF2, TMBIM6, TMED10, TMED2, TMED7, TMEM127, TMEM132B, TMEM170B, TMEM184B, TMEM230, TMEM248, TMEM25, TMEM250, TMEM254, TMEM38B,
TMEM50A, TMEM87B, TMEM97, TMPO, TMTC3, TMX4, TNFAIP3, TNFRSF10B, TNFRSF10D, TNKS2, TNPO1, TNPO2, TNRC6A, TNRC6B, TNS1, TOLLIP, TOM1L2, TOMM70, TOR1AIP1, TOR1B, TP53INP2, TPD52, TPM3, TPP1, TPPP3,
TPRG1L, TRAF1, TRAF2, TRAF5, TRAM2, TRAPPC10, TRAPPC8, TRIB2, TRIM2, TRIM33, TRIM59, TRIM8, TRIOBP, TRMT61A, TRO, TRUB1, TSC22D3, TSN, TSPAN7, TSPAN9, TSPYL1, TSPYL4, TTC17, TTC24, TTC3,
TTC31, TTL, TTPAL, TUBB4A, TWF1, TWIST1, TXNDC12, TXNIP, UBAC1, UBAP2L, UBE2A, UBE2D1, UBE2F-SCLY, UBE2G1, UBE2Q1, UBE2V1, UBE2Z, UBFD1, UBQLN1, UBR3, UBTD2, UBTF, UBXN7, UGGT1, UHMK1,
UHRF2, ULK1, UNC13B, UNG, UPF1, UQCC1, UQCRB, UQCRQ, USP25, UTP14C, UTRN, VAMP3, VANGL2, VCP, VGLL3, VMA21, VMP1, VPS13A, VPS13B, VPS18, VPS35, VPS4B, VPS54, WASF2, WASF3,
WDFY2, WDR1, WDR26, WDR37, WDR43, WDR6, WDR82, WDTC1, WFS1, WIPF2, WNK1, WNT7B, WSB1, WWC3, XPO6, XRRA1, XYLT2, YAP1, YIPF6, YLPM1, YPEL2, YPEL5, YRDC, YTHDF1, YTHDF3,
YWHAB, YWHAZ, ZBTB20, ZBTB39, ZBTB4, ZBTB40, ZBTB44, ZBTB47, ZBTB5, ZC3H12C, ZCCHC14, ZCCHC24, ZCCHC3, ZCCHC4, ZDHHC1, ZFAND3, ZFAND5, ZFHX3, ZFP30, ZFP36L1, ZFP36L2, ZFYVE26, ZKSCAN8, ZMIZ2, ZMYM2,
ZNF117, ZNF12, ZNF134, ZNF148, ZNF207, ZNF208, ZNF217, ZNF26, ZNF264, ZNF280B, ZNF280C, ZNF304, ZNF367, ZNF395, ZNF451, ZNF490, ZNF493, ZNF507, ZNF551, ZNF561, ZNF562, ZNF592, ZNF609, ZNF618, ZNF621,
ZNF627, ZNF664, ZNF706, ZNF708, ZNF711, ZNF714, ZNF740, ZNF747, ZNF763, ZNF770, ZNF844, ZNF91, ZNF92, ZNF93, ZNFX1, ZRANB1, ZSWIM4, ZSWIM8

microRNA: hsa-miR-18a-5p
